# dense core granule maturation

Organism: Sus scrofa
Source: Gene Ontology annotations
Aspect: biological process
Evidence codes: IEA electronic annotation

Steps required to transform a dense core granule generated at the trans-Golgi network into a fully formed and transmissible dense core granule. Dense core granule maturation proceeds through clathrin-mediated membrane remodeling events and is essential for efficient processing of cargo within dense core granules as well as for removing factors that might otherwise interfere with dense core granule trafficking and exocytosis.

Genes annotated directly (3):
- BAIAP3 (BAI1 associated protein 3): involved in, IEA
- PTPRN (protein tyrosine phosphatase receptor type N): involved in, IEA
- SNX19 (sorting nexin 19): involved in, IEA

Identifier: GO:1990502
Synonyms: dense core vesicle maturation
Parent terms: is a secretory granule maturation
